positive regulation of receptor clustering
Canis lupus familiaris, Gene Ontology annotations

Any process that activates or increases the frequency, rate or extent of receptor clustering.

Identifier: GO:1903911
Synonyms: up regulation of receptor clustering; up-regulation of receptor clustering; upregulation of receptor clustering
Parent terms: is a regulation of receptor clustering; is a positive regulation of protein localization to membrane
Regulates: positively regulates receptor clustering
Child terms with annotated genes: positive regulation of skeletal muscle acetylcholine-gated channel clustering (4)
Aspect: biological process
Evidence codes: IEA electronic annotation

Genes annotated directly (1):
- TNFAIP6 (TNF alpha induced protein 6): involved in, IEA

Further genes annotated to more specific terms (4):
- LRP4 (LDL receptor related protein 4)
- LAMA1 (laminin subunit alpha 1)
- DAG1 (dystroglycan 1)
- MUSK (muscle associated receptor tyrosine kinase)
